keratosis follicularis
Homo sapiens, Rat Genome Database disease ontology annotations

An autosomal dominantly inherited skin disorder characterized by warty malodorous papules that coalesce into plaques. It is caused by mutations in the ATP2A2 gene encoding SERCA2 protein, one of the SARCOPLASMIC RETICULUM CALCIUM-TRANSPORTING ATPASES. The condition is similar, clinically and histologically, to BENIGN FAMILIAL PEMPHIGUS, another autosomal dominant skin disorder. Both diseases have defective calcium pumps (CALCIUM-TRANSPORTING ATPASES) and unstable desmosomal adhesion junctions (DESMOSOMES) between KERATINOCYTES.

Identifier: DOID:2734
Synonyms: acantholytic dyskeratotic epidermal nevi; Acantholytic Dyskeratotic Epidermal Nevus; DAR; Darier's Disease; Darier disease; Dariers Disease
Parent terms: is a keratosis; is a Genetic Skin Diseases
Child terms with annotated genes: keratosis follicularis spinulosa decalvans (1); X-linked amelogenesis imperfecta hypoplastic/hypomaturation 2 (12); Darier Disease, Segmental (1); Darier Disease, Acral Hemorrhagic Type (1)
Evidence codes: EXP inferred from experiment; IAGP association of genotype and phenotype; IEP expression pattern; ISS sequence or structural similarity

Genes annotated directly (3):
- ANXA1 (annexin A1): IEP PMID:8919037
- ATP2A2 (ATPase sarcoplasmic/endoplasmic reticulum Ca2+ transporting 2): EXP from CTD PMID:16733453; IAGP from ClinVar; IAGP from OMIM; 8 more
- DYNC2H1 (dynein cytoplasmic 2 heavy chain 1): IAGP from ClinVar PMID:25741868

Further genes annotated to more specific terms (13):
ARSL, STXBP1, SACK1H, MAP2K1, PHIP, BRAF, CSNK2A1, MTOR, ARID1B, MBTPS2, ADNP, DHDDS, PLCG1
